# RASSF8-AS1

Organism: Homo sapiens
Source: miEAA, NPInter mature

microRNAs (39):
hsa-miR-106a-3p, hsa-miR-106b-3p, hsa-miR-1197, hsa-miR-1251-5p, hsa-miR-1271-3p, hsa-miR-1306-3p, hsa-miR-140-3p, hsa-miR-151a-3p, hsa-miR-182-3p, hsa-miR-185-3p, hsa-miR-18a-3p, hsa-miR-18b-5p, hsa-miR-192-3p, hsa-miR-205-5p, hsa-miR-20b-3p, hsa-miR-212-5p, hsa-miR-215-5p, hsa-miR-219a-5p, hsa-miR-296-3p, hsa-miR-299-3p, hsa-miR-301b-3p, hsa-miR-3184-3p, hsa-miR-382-5p, hsa-miR-384, hsa-miR-423-5p,
hsa-miR-4306, hsa-miR-431-5p, hsa-miR-4644, hsa-miR-4735-5p, hsa-miR-485-3p, hsa-miR-5195-3p, hsa-miR-519d-3p, hsa-miR-526b-3p, hsa-miR-539-3p, hsa-miR-7-2-3p, hsa-miR-708-3p, hsa-miR-874-3p, hsa-miR-93-3p, hsa-miR-96-5p
